TCF20 (Homo sapiens): relations recorded in curated interaction databases

TCF20 interacts with ACTL8 (IntAct/BioGRID) [PMID 26496610]; ADARB1 (IntAct/BioGRID) [PMID 26496610]; AIM2 (IntAct/BioGRID) [PMID 25665578]; ALG13 (BioGRID) [PMID 29395067]; APEX1 (BioGRID) [PMID 34079125]; AR (IntAct/BioGRID) [PMID 21935435, 28611094, 33640491, 35785414]; ASF1A (BioGRID) [PMID 34079125]; BAG2 (BioGRID) [PMID 33961781]; BMI1 (IntAct) [PMID 34316702]; BRD4 (BioGRID) [PMID 32416067]; BRF1 (IntAct/BioGRID) [PMID 26496610]; CBX3 (BioGRID) [PMID 34079125]; CDC37 (BioGRID) [PMID 33961781]; CDK2AP1 (IntAct/BioGRID) [PMID 26496610]; CENPA (BioGRID) [PMID 34079125]; CHD4 (BioGRID) [PMID 32744500]; CIT (BioGRID) [PMID 31586073]; CLEC11A (BioGRID) [PMID 33961781]; CLTB (IntAct/BioGRID) [PMID 26496610]; COIL (BioGRID) [PMID 34079125]; COPB1 (IntAct/BioGRID) [PMID 26496610]; CPSF1 (BioGRID) [PMID 29395067]; CSNK2A2 (BioGRID) [PMID 35271311]; DDA1 (BioGRID) [PMID 37689310]; DHX8 (BioGRID) [PMID 34079125].
TCF20 interacts with DTX2 (BioGRID) [PMID 35198878]; DVL2 (BioGRID) [PMID 34299191]; E2F4 (BioGRID) [PMID 35253629]; EIF4A3 (BioGRID) [PMID 29395067]; ERG (IntAct/BioGRID) [PMID 35140242]; ESR1 (HPRD) [PMID 15831449]; ESR2 (BioGRID) [PMID 29509190]; EWSR1 (BioGRID) [PMID 24999758]; FEV (IntAct/BioGRID) [PMID 35140242]; FHIP1B (IntAct) [PMID 34882091]; FKBP9 (IntAct/BioGRID) [PMID 28514442, 33961781]; GATAD2A (IntAct/BioGRID) [PMID 26496610]; GATAD2B (IntAct/BioGRID) [PMID 26496610]; GLDC (BioGRID) [PMID 34244482]; GOLGA2 (BioGRID) [PMID 34079125]; GYS1 (BioGRID) [PMID 35831314]; H2AC20 (BioGRID) [PMID 22081970]; H2AC4 (BioGRID) [PMID 27248496]; H2AC8 (BioGRID) [PMID 27248496]; H2AZ1 (BioGRID) [PMID 33961781, 35271311]; H2BC1 (IntAct/BioGRID) [PMID 26186194, 28514442, 33961781]; H2BC10 (BioGRID) [PMID 34079125]; H2BC21 (BioGRID) [PMID 22081970, 35271311]; H2BC3 (BioGRID) [PMID 27248496]; H2BC4 (BioGRID) [PMID 34079125].
TCF20 interacts with H2BC6 (BioGRID) [PMID 34079125]; H2BC7 (BioGRID) [PMID 34079125]; H2BC8 (BioGRID) [PMID 34079125]; H3-3A (BioGRID) [PMID 36089195]; H3-3B (BioGRID) [PMID 36089195]; H3C1 (BioGRID) [PMID 36089195]; H3C10 (BioGRID) [PMID 36089195]; H3C11 (BioGRID) [PMID 36089195]; H3C12 (BioGRID) [PMID 36089195]; H3C2 (BioGRID) [PMID 36089195]; H3C3 (BioGRID) [PMID 36089195]; H3C4 (BioGRID) [PMID 36089195]; H3C6 (BioGRID) [PMID 36089195]; H3C7 (BioGRID) [PMID 36089195]; H3C8 (BioGRID) [PMID 36089195]; H4C1 (BioGRID) [PMID 27248496, 30804502]; H4C11 (BioGRID) [PMID 27248496, 30804502]; H4C12 (BioGRID) [PMID 27248496, 30804502]; H4C13 (BioGRID) [PMID 27248496, 30804502]; H4C14 (BioGRID) [PMID 27248496, 30804502]; H4C15 (BioGRID) [PMID 27248496, 30804502]; H4C16 (BioGRID) [PMID 27248496, 30804502]; H4C2 (BioGRID) [PMID 27248496, 30804502]; H4C3 (BioGRID) [PMID 27248496, 30804502]; H4C4 (BioGRID) [PMID 27248496, 30804502].
TCF20 interacts with H4C5 (BioGRID) [PMID 27248496, 30804502]; H4C6 (BioGRID) [PMID 27248496, 30804502]; H4C8 (BioGRID) [PMID 27248496, 30804502]; H4C9 (BioGRID) [PMID 27248496, 30804502]; HDAC1 (IntAct/BioGRID) [PMID 26496610, 35271311]; HDAC2 (BioGRID) [PMID 35271311]; HMG20A (IntAct/BioGRID) [PMID 26496610]; HMGA1 (BioGRID) [PMID 35271311]; HNRNPH1 (BioGRID) [PMID 26760575]; HSPA1A (BioGRID) [PMID 33961781]; HSPA1B (BioGRID) [PMID 33961781]; HSPA7 (BioGRID) [PMID 33961781]; IRF4 (IntAct/BioGRID) [PMID 35140242]; JUN (BioGRID/HPRD) [PMID 8663478]; LHX3 (IntAct/BioGRID) [PMID 35140242]; MAPK1 (BioGRID) [PMID 35271311]; MAPK14 (IntAct/BioGRID) [PMID 20936779]; MDC1 (IntAct/BioGRID) [PMID 29656893]; MIF (BioGRID) [PMID 35271311]; MTA2 (IntAct/BioGRID) [PMID 26496610]; MTA3 (IntAct/BioGRID) [PMID 26496610]; MYC (BioGRID) [PMID 29467282, 35013218, 36424410]; MYCN (BioGRID) [PMID 35013218]; MYO1E (BioGRID) [PMID 35831314]; NANOG (BioGRID) [PMID 26687479].
TCF20 interacts with NFE2L2 (BioGRID) [PMID 24416372]; NIPSNAP1 (IntAct/BioGRID) [PMID 26496610]; NKX2-1 (BioGRID) [PMID 28192407]; NOLC1 (BioGRID) [PMID 35831314]; NOP9 (IntAct/BioGRID) [PMID 26496610]; NR3C1 (BioGRID) [PMID 28611094, 31182584]; NUCKS1 (BioGRID) [PMID 35271311]; NUP35 (BioGRID) [PMID 32344865]; NUP43 (BioGRID) [PMID 26912792, 37689310]; NUP50 (BioGRID) [PMID 34079125]; OBSL1 (BioGRID) [PMID 24711643]; PAX9 (IntAct/BioGRID) [PMID 35140242]; PDCD4 (BioGRID) [PMID 29395067]; PHF14 (IntAct/BioGRID) [PMID 26496610]; POLR1G (BioGRID) [PMID 34079125]; POU5F1 (BioGRID) [PMID 26687479]; PTBP3 (IntAct) [PMID 22575643]; PYHIN1 (IntAct/BioGRID) [PMID 25665578]; RAI1 (IntAct/BioGRID) [PMID 26496610]; RBBP4 (BioGRID) [PMID 35271311]; RBBP7 (IntAct/BioGRID) [PMID 26496610, 37689310]; RNF4 (BioGRID/HPRD) [PMID 10849425, 29180619]; RNF43 (BioGRID) [PMID 34702444]; RPS7 (IntAct/BioGRID) [PMID 30021884]; SETDB1 (BioGRID) [PMID 35831314].
TCF20 interacts with SIN3A (IntAct/BioGRID) [PMID 26496610]; SIRT7 (BioGRID) [PMID 22586326]; SLC39A10 (IntAct/BioGRID) [PMID 26496610]; SLX4 (BioGRID) [PMID 37071664]; SMAD1 (BIND/BioGRID) [PMID 15231748, 20211142]; SMG7 (BioGRID) [PMID 29395067]; SNRNP40 (BioGRID) [PMID 37689310]; SOX17 (IntAct/BioGRID) [PMID 35140242]; SOX2 (IntAct/BioGRID) [PMID 28794006, 35140242]; SOX5 (IntAct/BioGRID) [PMID 35140242]; SOX6 (IntAct/BioGRID) [PMID 35140242]; SOX7 (IntAct) [PMID 35016035]; SP7 (IntAct/BioGRID) [PMID 35140242]; SUPT5H (BioGRID) [PMID 29395067]; SYNE3 (BioGRID) [PMID 34079125]; TBXT (IntAct/BioGRID) [PMID 35140242]; TERF2IP (BioGRID) [PMID 34079125]; TLE3 (BioGRID) [PMID 37689310]; TLX1 (IntAct/BioGRID) [PMID 35140242]; TLX2 (IntAct/BioGRID) [PMID 35140242]; TLX3 (IntAct/BioGRID) [PMID 35140242]; TOP1 (BioGRID) [PMID 35271311]; TOPBP1 (IntAct/BioGRID) [PMID 17913746]; TRIM25 (BioGRID) [PMID 29117863]; TRIM27 (IntAct/BioGRID) [PMID 26496610].
TCF20 interacts with USP7 (IntAct/BioGRID) [PMID 26496610]; VIRMA (BioGRID) [PMID 29507755]; XRCC6 (BioGRID) [PMID 30585729]; YTHDC1 (BioGRID) [PMID 34048709]; YWHAH (IntAct/BioGRID) [PMID 28514442, 33961781, 36931259]; ZBTB2 (BioGRID) [PMID 33301849]; ZNF330 (BioGRID) [PMID 34079125]; ZRANB1 (BioGRID) [PMID 35944360].